tracheal metamere 4
Drosophila melanogaster, Alliance of Genome Resources curated wild-type expression

Segmental unit of the tracheal system that is mainly found in abdominal segment 2.

Identifier: FBbt:00005029
Synonyms: Tr4
Parent terms: is a dorsal ectoderm derivative; is a abdominal tracheal metamere
Child terms with annotated genes: embryonic/larval tracheal transverse connective 4 (1)

Genes expressed here (1):
- bnl (branchless): (third instar larval stage, in situ reporter) PMID:24408434
